# cellular detoxification of cadmium ion

Organism: Candida dubliniensis CD36
Source: Gene Ontology annotations
Aspect: biological process
Evidence codes: IEA electronic annotation

Any process that reduces or removes the toxicity of cadmium cations in a cell. These include transport of cadmium cations away from sensitive areas and to compartments or complexes whose purpose is sequestration.

Genes annotated directly (3):
- YCF1 (ATP-binding cassette glutathione S-conjugate transporter): acts upstream of or within, IEA
- CD36_16990 (Zn(2+) transporter): acts upstream of or within, IEA
- GSH2 (glutathione synthase): acts upstream of or within, IEA

Identifier: GO:0098849
Parent terms: is a detoxification of cadmium ion; is a cellular detoxification of metal ion; part of cellular response to cadmium ion
